# BERBERINE

Organism: Homo sapiens
Source: Probes & Drugs

Targets (47):
- ACHE (acetylcholinesterase (Yt blood group)): biochemical pActivity 6.18; cellular pActivity 6.11
- ADRA2B (adrenoceptor alpha 2B): cellular pActivity 6.39
- ADRA2C (adrenoceptor alpha 2C): cellular pActivity 5.96
- AKR1C2 (aldo-keto reductase family 1 member C2): cellular pActivity 5.17
- AKR1C3 (aldo-keto reductase family 1 member C3): biochemical pActivity 5.39; cellular pActivity 5.23
- ALDH1A1 (aldehyde dehydrogenase 1 family member A1): biochemical pActivity 4.47
- AMPC: biochemical pActivity 4.95
- BCHE (butyrylcholinesterase): biochemical pActivity 4.72
- CHRM1 (cholinergic receptor muscarinic 1): cellular pActivity 5.82
- COPS5 (COP9 signalosome subunit 5): biochemical pActivity 4.79
- CXCL8 (C-X-C motif chemokine ligand 8): biochemical pActivity 4.3
- CYP1A2 (cytochrome P450 family 1 subfamily A member 2): biochemical pActivity 5.3
- CYP1B1 (cytochrome P450 family 1 subfamily B member 1): inhibitor; biochemical pActivity 7.36; cellular pActivity 5.6
- CYP2D6 (cytochrome P450 family 2 subfamily D member 6 (gene/pseudogene)): inhibitor; biochemical pActivity 5.4; cellular pActivity 5.35
- CYP3A4 (cytochrome P450 family 3 subfamily A member 4): biochemical pActivity 4.9
- DRD1 (dopamine receptor D1): biochemical pActivity 4.81
- DRD2 (dopamine receptor D2): biochemical pActivity 4.59
- EP300 (EP300 lysine acetyltransferase): biochemical pActivity 5.05
- FBXO3 (F-box protein 3): biochemical pActivity 5.18
- FTSZ: biochemical pActivity 5.0
- HIF1A (hypoxia inducible factor 1 subunit alpha): biochemical pActivity 5.6
- HTR2B (5-hydroxytryptamine receptor 2B): cellular pActivity 5.56
- HTR4 (5-hydroxytryptamine receptor 4): biochemical pActivity 6.04
- HTT (huntingtin): biochemical pActivity 5.0
- IDO1 (indoleamine 2,3-dioxygenase 1): biochemical pActivity 6.58
- IMPA1 (inositol monophosphatase 1): biochemical pActivity 4.8
- KCNH2 (potassium voltage-gated channel subfamily H member 2): biochemical pActivity 4.84
- KDM1A (lysine demethylase 1A): biochemical pActivity 5.16
- KMT2A (lysine methyltransferase 2A): biochemical pActivity 4.4
- LEF: biochemical pActivity 4.7
- LMNA (lamin A/C): biochemical pActivity 5.05
- MAPT (microtubule associated protein tau): biochemical pActivity 4.75
- MEN1 (menin 1): biochemical pActivity 4.4
- NEK7 (NIMA related kinase 7): biochemical pActivity 5.1
- PPARA (peroxisome proliferator activated receptor alpha): biochemical pActivity 6.19
- PPARD (peroxisome proliferator activated receptor delta): biochemical pActivity 4.85
- PRKAA2 (protein kinase AMP-activated catalytic subunit alpha 2): cellular pActivity 4.92
- PTPN1 (protein tyrosine phosphatase non-receptor type 1): biochemical pActivity 4.17
- RAD52 (RAD52 DNA repair protein): biochemical pActivity 5.44
- RORC (RAR related orphan receptor C): biochemical pActivity 4.8
- RXRA (retinoid X receptor alpha): biochemical pActivity 4.61
- SARM1 (sterile alpha and TIR motif containing 1): biochemical pActivity 4.11
- SIGMAR1 (sigma receptor chaperone 1): cellular pActivity 6.08
- TDO2 (tryptophan 2,3-dioxygenase): biochemical pActivity 7.52
- TERT (telomerase reverse transcriptase): inhibitor; biochemical pActivity 4.43
- TSHR (thyroid stimulating hormone receptor): biochemical pActivity 5.0
- XK (X-linked Kx blood group antigen, Kell and VPS13A binding protein): biochemical pActivity 4.46
